Organism: Homo sapiens
Source: Harmonizome dataset Reactome Pathways 2024
Set type: pathway
Association: protein-pathway associations from curated pathways
Measurement: association by literature curation

Genes (35):
- ADCY1 (adenylate cyclase 1)
- PRKCA (protein kinase C alpha)
- PDE1B (phosphodiesterase 1B)
- PRKAR2B (protein kinase cAMP-dependent type II regulatory subunit beta)
- PRKX (protein kinase cAMP-dependent X-linked catalytic subunit)
- PRKAR1A (protein kinase cAMP-dependent type I regulatory subunit alpha)
- CAMKK2 (calcium/calmodulin dependent protein kinase kinase 2)
- PRKAR1B (protein kinase cAMP-dependent type I regulatory subunit beta)
- ADCY8 (adenylate cyclase 8)
- ADCY2 (adenylate cyclase 2)
- CAMK2G (calcium/calmodulin dependent protein kinase II gamma)
- PDE1A (phosphodiesterase 1A)
- ADCY3 (adenylate cyclase 3)
- PRKACB (protein kinase cAMP-activated catalytic subunit beta)
- PRKACA (protein kinase cAMP-activated catalytic subunit alpha)
- ADCY5 (adenylate cyclase 5)
- ADCY6 (adenylate cyclase 6)
- PRKCD (protein kinase C delta)
- ADCY7 (adenylate cyclase 7)
- KPNA2 (karyopherin subunit alpha 2)
- CAMK2A (calcium/calmodulin dependent protein kinase II alpha)
- PRKACG (protein kinase cAMP-activated catalytic subunit gamma)
- CAMK2B (calcium/calmodulin dependent protein kinase II beta)
- NBEA (neurobeachin)
- CAMK2D (calcium/calmodulin dependent protein kinase II delta)
- CALM1 (calmodulin 1)
- PRKCG (protein kinase C gamma)
- CREB1 (cAMP responsive element binding protein 1)
- CAMKK1 (calcium/calmodulin dependent protein kinase kinase 1)
- ADCY4 (adenylate cyclase 4)
- GRK2 (G protein-coupled receptor kinase 2)
- CAMK4 (calcium/calmodulin dependent protein kinase IV)
- PDE1C (phosphodiesterase 1C)
- ADCY9 (adenylate cyclase 9)
- PRKAR2A (protein kinase cAMP-dependent type II regulatory subunit alpha)

Set: Calmodulin induced events
Link: https://reactome.org/PathwayBrowser/#/R-HSA-111933
